Organism: Drosophila melanogaster
Source: Alliance of Genome Resources disease annotations
Evidence codes: IEA electronic annotation

Associated genes (2):
- Lnk (Lnk): implicated via orthology, IEA based on SH2B3 (Hsa)
- hop (hopscotch): implicated via orthology, IEA based on JAK2 (Hsa)

Disease: familial erythrocytosis 1
A primary polycythemia that has material basis in mutation in the gene encoding the erythropoietin receptor. It is characterized by increased serum red blood cell mass and hemoglobin concentration, hypersensitivity of erythroid progenitors to EPO, and low serum levels of EPO.
Identifier: DOID:0060652
Synonyms: autosomal dominant benign erythrocytosis; benign familial polycythemia; congenital erythrocytosis; ECYT1; hereditary erythrocytosis; PFCP
Parent terms: is a autosomal dominant disease; is a primary polycythemia
